GO term: plasma cell differentiation
Species: Macaca mulatta
Database: Gene Ontology annotations
Description: The process in which a B cell acquires the specialized features of a plasma cell. A plasma cell is a lymphocyte which develops from a B cell and produces high amounts of antibody.
Identifier: GO:0002317
Parent terms: is a mature B cell differentiation involved in immune response
Aspect: biological process
Evidence codes: IEA electronic annotation

Genes annotated directly (1):
- NXPE3 (neurexophilin and PC-esterase domain family member 3): involved in, IEA
